Organism: Homo sapiens
Source: Enrichr library CellMarker 2024
Set type: marker genes of a cell type
Resource: http://bio-bigdata.hrbmu.edu.cn/CellMarker/

Genes (22):
IL6R KRT1 KRT5 TP63 CD24 THBD ITGB1 FOXM1 KRT14 EPCAM ITGAE IVL EZH2 BRD4 CDH1 IL6ST HMGB2 ANPEP KRT10 CKAP2L VCAM1 TGM1

Gene set: Epithelial Cell Skin Human
